# Gtr1-Gtr2 GTPase complex

Organism: Caenorhabditis elegans
Source: Gene Ontology annotations
Aspect: cellular component
Evidence codes: IBA biological aspect of ancestor

A heterodimer GTPase complex. In S. cerevisiae, this complex contains Gtr1p and Gtr2p proteins.

Genes annotated directly (2):
- raga-1 (GTP-binding protein): part of, IBA
- ragc-1 (Ras-related GTP-binding protein C): part of, IBA

Identifier: GO:1990131
Parent terms: is a GTPase complex
